Organism: Homo sapiens
Source: Rat Genome Database disease ontology annotations
Evidence codes: IAGP association of genotype and phenotype

Genes annotated directly (40):
- GATA2 (GATA binding protein 2): IAGP from ClinVar PMID:25741868
- SLC37A4 (solute carrier family 37 member 4): IAGP from ClinVar PMID:25741868
- MEFV (MEFV innate immunity regulator, pyrin): IAGP from ClinVar PMID:10090880
- ACADS (acyl-CoA dehydrogenase short chain): IAGP from ClinVar PMID:14506246
- AIRE (autoimmune regulator): IAGP from ClinVar PMID:25741868
- TMEM208 (transmembrane protein 208): IAGP from ClinVar PMID:25741868
- EPCAM (epithelial cell adhesion molecule): IAGP from ClinVar PMID:23462293
- ABCG5 (ATP binding cassette subfamily G member 5): IAGP from ClinVar PMID:25741868
- AP1S1 (adaptor related protein complex 1 subunit sigma 1): IAGP from ClinVar PMID:19057675
- IL2RA (interleukin 2 receptor subunit alpha): IAGP from ClinVar PMID:23261300
- TPM1 (tropomyosin 1): IAGP from ClinVar PMID:24503780
- DMD (dystrophin): IAGP from ClinVar PMID:28492532
- LRBA (LPS responsive beige-like anchor protein): IAGP from ClinVar; IAGP from ClinVar PMID:16199547; IAGP from ClinVar PMID:25741868
- MTOR (mechanistic target of rapamycin kinase): IAGP from ClinVar PMID:23636326
- ABCB4 (ATP binding cassette subfamily B member 4): IAGP from ClinVar PMID:25741868
- TNFRSF13B (TNF receptor superfamily member 13B): IAGP from ClinVar PMID:16007086; IAGP from ClinVar PMID:25741868
- SLC26A3 (solute carrier family 26 member 3): IAGP from ClinVar PMID:25741868
- ARX (aristaless related homeobox): IAGP from ClinVar PMID:25741868
- WNT2B (Wnt family member 2B): IAGP from OMIM; IAGP from ClinVar PMID:25741868; IAGP from ClinVar PMID:28492532
- CD3G (CD3 gamma subunit of T-cell receptor complex): IAGP from ClinVar PMID:25741868
- SRCAP (Snf2 related CREBBP activator protein): IAGP from ClinVar PMID:25433523
- GATAD2B (GATA zinc finger domain containing 2B): IAGP from ClinVar PMID:25741868
- ARID2 (AT-rich interaction domain 2): IAGP from ClinVar PMID:25741868
- CTLA4 (cytotoxic T-lymphocyte associated protein 4): IAGP from ClinVar PMID:25213377; IAGP from ClinVar PMID:25741868; IAGP from ClinVar PMID:28492532
- ZNFX1 (zinc finger NFX1-type containing 1): IAGP from ClinVar PMID:25741868
- SLC7A7 (solute carrier family 7 member 7): IAGP from ClinVar PMID:12402335
- BPTF (bromodomain PHD finger transcription factor): IAGP from ClinVar PMID:28942966
- LCT (lactase): IAGP from ClinVar PMID:25741868
- TTC7A (tetratricopeptide repeat domain 7A): IAGP from ClinVar PMID:25174867; IAGP from ClinVar PMID:25741868
- MEN1 (menin 1): IAGP from ClinVar PMID:25741868
- SLC5A1 (solute carrier family 5 member 1): IAGP from ClinVar PMID:25741868
- MSH2 (mutS homolog 2): IAGP from ClinVar PMID:25186627
- TERT (telomerase reverse transcriptase): IAGP from ClinVar PMID:25346280
- POLE (DNA polymerase epsilon, catalytic subunit): IAGP from ClinVar PMID:26467025
- SBDS (SBDS ribosome maturation factor): IAGP from ClinVar PMID:12496757
- ANO1 (anoctamin 1): IAGP from ClinVar PMID:25741868
- MASP2 (MBL associated serine protease 2): IAGP from ClinVar PMID:25741868
- SAMD9 (sterile alpha motif domain containing 9): IAGP from ClinVar PMID:25741868
- RNU6ATAC (RNA, U6atac small nuclear): IAGP from ClinVar PMID:25741868
- LDLR (low density lipoprotein receptor): IAGP from ClinVar PMID:20145306

Genes annotated directly: IAGP from ClinVar (6):
MBOAT7, CTCF, ATP7A, EP300, MYH7, COG4

Disease: Diarrhea 9
A form of neonatal-onset chronic diarrhea characterized by an osmotic diarrhea that is not substrate specific.
Identifier: DOID:9000351
Synonyms: DIAR9; WNT2B-RELATED CONDITION
Parent terms: is a Infantile Diarrhea
